renal large blood vessel
Mus musculus, Alliance of Genome Resources curated wild-type expression

Identifier: EMAPA:31464
Parent terms: is a blood vessel; part of renal vasculature
Child terms with annotated genes: interlobular artery (11); arcuate artery (13); arcuate vein (3); renal artery (38); renal vein (12)
Aspect: anatomical structure

Genes expressed here (11):
- Myl9 (myosin, light polypeptide 9, regulatory): (TS28, RNA in situ)
- Id3 (inhibitor of DNA binding 3): (TS27, RNA in situ)
- Adgrg6 (adhesion G protein-coupled receptor G6): (TS28, knock-in reporter) PMID:31215653
- Fblim1 (filamin binding LIM protein 1): (TS27, RNA in situ)
- Sox18 (SRY (sex determining region Y)-box 18): (TS27, RNA in situ)
- Nkx3-1 (NK3 homeobox 1): (TS27, RNA in situ)
- Crip2 (cysteine rich protein 2): (TS27, RNA in situ)
- Fhl1 (four and a half LIM domains 1): (TS27, RNA in situ)
- Id2 (inhibitor of DNA binding 2): (TS27, RNA in situ)
- Tpm2 (tropomyosin 2, beta): (TS28, RNA in situ)
- Lmcd1 (LIM and cysteine-rich domains 1): (TS27, RNA in situ)

Further genes annotated to more specific terms (42):
Synpo, Acta2, Nuak1, Thbd, Csrp1, Efnb2, Heyl, Ptp4a3, Tie1, Itgav, Cldn6, Cdh11, Actc1, Tek, Aqp1, Procr, Thsd4, Fbn1, Postn, Mgp, Myh11, Angpt2, Cpm, Kdr, Rassf9,
Pald1, Vim, Cldn5, Ostf1, Kcnj8, Zfp87, Clu, Egfl7, Ephb4, Carmn, Depp1, Akr1b7, Tgfb1i1, Ren1, Wnk4, Lyve1, Cd34
